# response to steroid hormone

Organism: Canis lupus familiaris
Source: Gene Ontology annotations
Aspect: biological process
Evidence codes: IBA biological aspect of ancestor; IEA electronic annotation

Any process that results in a change in state or activity of a cell or an organism (in terms of movement, secretion, enzyme production, gene expression, etc.) as a result of a steroid hormone stimulus.

Genes annotated directly (5):
- JUN (Jun proto-oncogene, AP-1 transcription factor subunit): involved in, IBA
- JUNB (JunB proto-oncogene, AP-1 transcription factor subunit): involved in, IBA
- JUND (JunD proto-oncogene, AP-1 transcription factor subunit): involved in, IBA
- PAQR7 (progestin and adipoQ receptor family member 7): involved in, IBA; IEA
- PAQR8 (progestin and adipoQ receptor family member 8): involved in, IBA; IEA

Further genes annotated to more specific terms (74):
ABHD2 ADTRP ANXA1 AQP1 AR ATP1A2 CALCOCO1 CALCR CASP9 CCDC62 CSN1S1 DAXX DDX17 DDX5 ESR1 ESR2 ESRRA ESRRB ESRRG FAM107A GHRHR GOT1 GPER1 GSK3A GSK3B
IL10 IL1RN IL6 KLF9 MED1 NCOA1 NEDD4 NKX3-1 NR3C1 NR3C2 OR51E2 PADI2 PCK1 PCK2 PDE3A PGR PHB1 POU4F2 PPARGC1B RWDD1 RXRA RXRB RXRG SAFB SCGB2A2
SLC12A3 SLIT3 SOX30 SSTR2 SSTR5 STK39 TFAP4 TGFB1 TGFB2 TGFB3 TMF1 TNF TRIP4 UBE3A UBR5 VPS54 WBP2 WNK4 YAP1 ZDHHC7 ZFP36 ZFP36L1 ZFP36L2 ZMIZ1

Identifier: GO:0048545
Synonyms: response to steroid hormone stimulus
Parent terms: is a response to hormone; is a response to lipid
Child terms with annotated genes: response to corticosteroid (29); response to progesterone (9); cellular response to steroid hormone stimulus (59)
